Organism: Homo sapiens
Source: miEAA, miRWalk GO mature

microRNAs (122):
- hsa-let-7a-5p
- hsa-let-7b-5p
- hsa-let-7d-5p
- hsa-let-7e-5p
- hsa-let-7f-5p
- hsa-let-7g-5p
- hsa-miR-1-3p
- hsa-miR-100-5p
- hsa-miR-103a-3p
- hsa-miR-106a-5p
- hsa-miR-106b-5p
- hsa-miR-10a-5p
- hsa-miR-10b-5p
- hsa-miR-122-5p
- hsa-miR-1226-3p
- hsa-miR-1229-3p
- hsa-miR-124-3p
- hsa-miR-125a-3p
- hsa-miR-125b-5p
- hsa-miR-128-3p
- hsa-miR-1296-5p
- hsa-miR-130b-3p
- hsa-miR-130b-5p
- hsa-miR-132-3p
- hsa-miR-133b
- hsa-miR-142-3p
- hsa-miR-146a-5p
- hsa-miR-148a-3p
- hsa-miR-148a-5p
- hsa-miR-148b-3p
- hsa-miR-149-5p
- hsa-miR-151a-3p
- hsa-miR-151a-5p
- hsa-miR-155-5p
- hsa-miR-15a-5p
- hsa-miR-15b-5p
- hsa-miR-16-5p
- hsa-miR-17-5p
- hsa-miR-181a-5p
- hsa-miR-183-5p
- hsa-miR-186-5p
- hsa-miR-18a-3p
- hsa-miR-18a-5p
- hsa-miR-191-3p
- hsa-miR-191-5p
- hsa-miR-1914-5p
- hsa-miR-192-5p
- hsa-miR-193b-3p
- hsa-miR-196a-5p
- hsa-miR-197-3p
- hsa-miR-19a-3p
- hsa-miR-19b-3p
- hsa-miR-20a-5p
- hsa-miR-20b-5p
- hsa-miR-21-5p
- hsa-miR-210-3p
- hsa-miR-215-5p
- hsa-miR-218-5p
- hsa-miR-222-3p
- hsa-miR-224-5p
- hsa-miR-23a-3p
- hsa-miR-23b-3p
- hsa-miR-24-3p
- hsa-miR-26a-5p
- hsa-miR-26b-5p
- hsa-miR-296-3p
- hsa-miR-29a-3p
- hsa-miR-29b-3p
- hsa-miR-301a-3p
- hsa-miR-3065-3p
- hsa-miR-30a-5p
- hsa-miR-30b-5p
- hsa-miR-30c-2-3p
- hsa-miR-30c-5p
- hsa-mir-31
- hsa-miR-32-5p
- hsa-miR-320a-3p
- hsa-miR-324-3p
- hsa-miR-324-5p
- hsa-miR-326
- hsa-miR-330-5p
- hsa-miR-331-3p
- hsa-miR-335-5p
- hsa-miR-33a-3p
- hsa-miR-33a-5p
- hsa-miR-340-5p
- hsa-miR-346
- hsa-miR-34a-5p
- hsa-miR-361-5p
- hsa-miR-373-3p
- hsa-miR-375-3p
- hsa-miR-378a-3p
- hsa-miR-378a-5p
- hsa-miR-421
- hsa-miR-423-3p
- hsa-miR-423-5p
- hsa-miR-425-5p
- hsa-miR-451a
- hsa-miR-455-3p
- hsa-miR-484
- hsa-miR-490-3p
- hsa-miR-500a-5p
- hsa-miR-505-5p
- hsa-miR-532-5p
- hsa-miR-589-3p
- hsa-miR-615-3p
- hsa-miR-628-3p
- hsa-miR-671-3p
- hsa-miR-7-5p
- hsa-miR-708-5p
- hsa-miR-744-5p
- hsa-miR-760
- hsa-miR-766-3p
- hsa-miR-769-3p
- hsa-miR-877-3p
- hsa-miR-92a-1-5p
- hsa-miR-92a-3p
- hsa-miR-93-3p
- hsa-miR-93-5p
- hsa-miR-96-5p
- hsa-miR-98-5p
- hsa-miR-99a-3p

microRNA set: GO0016192 vesicle mediated transport
